# Small nail

Organism: Homo sapiens
Source: Human Phenotype Ontology gene annotations

A nail that is diminished in length and width, i.e., underdeveloped nail.

Genes with this phenotype in their diseases (108):
- ACTL6B (actin like 6B): intellectual developmental disorder with severe speech and ambulation defects (OMIM:618470, 2/10)
- ADAMTSL2 (ADAMTS like 2): geleophysic dysplasia 1 (OMIM:231050)
- ALG12 (ALG12 alpha-1,6-mannosyltransferase): ALG12-CDG (ORPHA:79324, occasional)
- ALG3 (ALG3 alpha-1,3- mannosyltransferase): ALG3-congenital disorder of glycosylation (OMIM:601110)
- ALOX12B (arachidonate 12-lipoxygenase, 12R type): autosomal recessive congenital ichthyosis 2 (OMIM:242100, occasional)
- ALOXE3 (arachidonate epidermal lipoxygenase 3): autosomal recessive congenital ichthyosis 2 (OMIM:242100, occasional)
- APC2 (APC regulator of Wnt signaling pathway 2): Sotos syndrome (ORPHA:821, very rare)
- ARHGAP31 (Rho GTPase activating protein 31): Adams-Oliver syndrome 1 (OMIM:100300)
- ARID1A (AT-rich interaction domain 1A): Coffin-Siris syndrome (ORPHA:1465, very frequent); intellectual disability, autosomal dominant 14 (OMIM:614607, 4/4)
- ARID1B (AT-rich interaction domain 1B): Coffin-Siris syndrome (ORPHA:1465, very frequent)
- ARID2 (AT-rich interaction domain 2): Coffin-Siris syndrome (ORPHA:1465, very frequent); Coffin-Siris syndrome 6 (OMIM:617808, 1/1)
- ATP6V1B2 (ATPase H+ transporting V1 subunit B2): autosomal dominant deafness - onychodystrophy syndrome (OMIM:124480, 1/1)
- BHLHA9 (basic helix-loop-helix family member a9): Camptosynpolydactyly, complex (OMIM:607539)
- BICRA (BRD4 interacting chromatin remodeling complex associated protein): Coffin-Siris syndrome 12 (OMIM:619325, 3/12)
- CDH1 (cadherin 1): blepharocheilodontic syndrome 1 (OMIM:119580)
- CDIN1 (CDAN1 interacting nuclease 1): congenital dyserythropoietic anemia type type 1B (OMIM:615631, occasional)
- CKAP2L (cytoskeleton associated protein 2L): Filippi syndrome (ORPHA:3255, frequent)
- COL7A1 (collagen type VII alpha 1 chain): Localized dystrophic epidermolysis bullosa, pretibial form (ORPHA:79410, occasional)
- CTNNB1 (catenin beta 1): Acrofacial dysostosis, Weyers type (ORPHA:952, very frequent)
- CWC27 (CWC27 spliceosome associated cyclophilin): metaphyseal chondrodysplasia-retinitis pigmentosa syndrome (OMIM:250410, occasional); Brachydactyly-short stature-retinitis pigmentosa syndrome (ORPHA:166035, occasional)
- DHX37 (DEAH-box helicase 37): neurodevelopmental disorder with brain anomalies and with or without vertebral or cardiac anomalies (OMIM:618731, 1/5)
- DLK1 (delta like non-canonical Notch ligand 1): Kagami-Ogata syndrome due to paternal uniparental disomy of chromosome 14 (ORPHA:96334, occasional)
- DNAJC21 (DnaJ heat shock protein family (Hsp40) member C21): bone marrow failure syndrome 3 (OMIM:617052)
- DOCK6 (dedicator of cytokinesis 6): Adams-Oliver syndrome 2 (OMIM:614219)
- DPF2 (double PHD fingers 2): Coffin-Siris syndrome (ORPHA:1465, very frequent)
- DST (dystonin): congenital myopathy 29 (OMIM:621510, 1/1)
- EED (embryonic ectoderm development): Cohen-Gibson syndrome (OMIM:617561)
- ELN (elastin): Williams-Beuren syndrome (OMIM:194050, frequent)
- ERCC2 (ERCC excision repair 2, TFIIH core complex helicase subunit): trichothiodystrophy 1, photosensitive (OMIM:601675)
- EVC (EvC ciliary complex subunit 1): Acrofacial dysostosis, Weyers type (ORPHA:952, very frequent); acrofacial dysostosis, Weyers type (OMIM:193530)
- EVC2 (EvC ciliary complex subunit 2): Acrofacial dysostosis, Weyers type (ORPHA:952, very frequent); acrofacial dysostosis, Weyers type (OMIM:193530)
- FGFR2 (fibroblast growth factor receptor 2): Beare-Stevenson cutis gyrata syndrome (OMIM:123790)
- FOSL2 (FOS like 2, AP-1 transcription factor subunit): aplasia cutis-enamel dysplasia syndrome (OMIM:620789, 1/11)
- FRAS1 (Fraser extracellular matrix complex subunit 1): Fraser syndrome 1 (OMIM:219000, 1/2)
- GDF5 (growth differentiation factor 5): fibular hypoplasia and complex brachydactyly (OMIM:228900, frequent)
- GJB6 (gap junction protein beta 6): Clouston syndrome (OMIM:129500); Hidrotic ectodermal dysplasia (ORPHA:189, occasional)
- GPC3 (glypican 3): Simpson-Golabi-Behmel syndrome (ORPHA:373, frequent)
- GPC4 (glypican 4): Simpson-Golabi-Behmel syndrome (ORPHA:373, frequent)
- HEPHL1 (hephaestin like 1): pili torti-developmental delay-neurological abnormalities syndrome (OMIM:261990, 1/1)
- HOXA13 (homeobox A13): hand-foot-genital syndrome (OMIM:140000, 11/11)
- HOXC13 (homeobox C13): ectodermal dysplasia 9, hair/nail type (OMIM:614931, 3/3)
- HUWE1 (HECT, UBA and WWE domain containing E3 ubiquitin protein ligase 1): intellectual developmental disorder, X-linked, syndromic, Turner type (OMIM:309590, 4/19)
- HYAL2 (hyaluronidase 2): Muggenthaler-Chowdhury-Chioza syndrome (OMIM:621063, 2/2)
- IHH (Indian hedgehog signaling molecule): Acrocapitofemoral dysplasia (ORPHA:63446, frequent)
- KCNH1 (potassium voltage-gated channel subfamily H member 1): Zimmermann-Laband syndrome 1 (OMIM:135500, 2/6)
- KCNN3 (potassium calcium-activated channel subfamily N member 3): Zimmermann-Laband syndrome 3 (OMIM:618658, 3/3)
- KIF15 (kinesin family member 15): 21q22.11q22.12 microdeletion syndrome (ORPHA:261323, frequent)
- KMT2D (lysine methyltransferase 2D): choanal atresia-athelia-hypothyroidism-delayed puberty-short stature syndrome (OMIM:620186, 1/9)
- MCTP2 (multiple C2 and transmembrane domain containing 2): Distal deletion 15q syndrome (ORPHA:1596, frequent)
- MED16 (mediator complex subunit 16): Guillouet-Gordon syndrome (OMIM:621220, 1/1)
- MEG3 (maternally expressed 3): Kagami-Ogata syndrome due to paternal uniparental disomy of chromosome 14 (ORPHA:96334, occasional)
- MLXIPL (MLX interacting protein like): Williams-Beuren syndrome (OMIM:194050, frequent)
- MPLKIP (M-phase specific PLK1 interacting protein): trichothiodystrophy 4, nonphotosensitive (OMIM:234050)
- NECTIN4 (nectin cell adhesion molecule 4): ectodermal dysplasia-syndactyly syndrome 1 (OMIM:613573)
- NHP2 (NHP2 ribonucleoprotein): dyskeratosis congenita, autosomal recessive 1 (OMIM:224230)
- NOP10 (NOP10 ribonucleoprotein): dyskeratosis congenita, autosomal recessive 1 (OMIM:224230)
- NSD1 (nuclear receptor binding SET domain protein 1): Sotos syndrome (ORPHA:821, very rare); Sotos syndrome (OMIM:117550)
- NSDHL (NAD(P) dependent 3-beta-hydroxysteroid dehydrogenase NSDHL): CHILD syndrome (OMIM:308050, 1/1)
- ODC1 (ornithine decarboxylase 1): Global developmental delay-alopecia-macrocephaly-facial dysmorphism-structural brain anomalies syndrome (ORPHA:544488, frequent); neurodevelopmental disorder with alopecia and brain abnormalities (OMIM:619075, 2/4)
- OTUD5 (OTU deubiquitinase 5): multiple congenital anomalies-neurodevelopmental syndrome, X-linked (OMIM:301056, 2/9)
- PEX2 (peroxisomal biogenesis factor 2): peroxisome biogenesis disorder 5A (Zellweger) (OMIM:614866, 1/4)
- PGAP2 (post-GPI attachment to proteins 2): Hyperphosphatasia-intellectual disability syndrome (ORPHA:247262, occasional)
- PGAP3 (post-GPI attachment to proteins phospholipase 3): Hyperphosphatasia-intellectual disability syndrome (ORPHA:247262, occasional)
- PIGA (phosphatidylinositol glycan anchor biosynthesis class A): multiple congenital anomalies-hypotonia-seizures syndrome 2 (OMIM:300868, 1/2)
- PIGB (phosphatidylinositol glycan anchor biosynthesis class B): developmental and epileptic encephalopathy, 80 (OMIM:618580, 5/14); acrofrontofacionasal dysostosis 1 (OMIM:201180)
- PIGL (phosphatidylinositol glycan anchor biosynthesis class L): Hyperphosphatasia-intellectual disability syndrome (ORPHA:247262, occasional)
- PIGO (phosphatidylinositol glycan anchor biosynthesis class O): Hyperphosphatasia-intellectual disability syndrome (ORPHA:247262, occasional)
- PIGV (phosphatidylinositol glycan anchor biosynthesis class V): hyperphosphatasia with impaired intellectual development syndrome 1 (OMIM:239300, frequent); Hyperphosphatasia-intellectual disability syndrome (ORPHA:247262, occasional)
- PIGW (phosphatidylinositol glycan anchor biosynthesis class W): Hyperphosphatasia-intellectual disability syndrome (ORPHA:247262, occasional)
- PIGY (phosphatidylinositol glycan anchor biosynthesis class Y): Hyperphosphatasia-intellectual disability syndrome (ORPHA:247262, occasional)
- POC1A (POC1 centriolar protein A): short stature-onychodysplasia-facial dysmorphism-hypotrichosis syndrome (OMIM:614813)
- POLR3A (RNA polymerase III subunit A): Wiedemann-Rautenstrauch syndrome (OMIM:264090)
- POP1 (POP1 ribonuclease P/MRP subunit): anauxetic dysplasia 2 (OMIM:617396, occasional)
- PORCN (porcupine O-acyltransferase): Focal dermal hypoplasia (ORPHA:2092, frequent)
- PPM1D (protein phosphatase, Mg2+/Mn2+ dependent 1D): intellectual developmental disorder with gastrointestinal difficulties and high pain threshold (OMIM:617450, 6/12)
- PRR12 (proline rich 12): neuroocular syndrome 1 (OMIM:619539, 1/3)
- PTBP1 (polypyrimidine tract binding protein 1): STAD syndrome (OMIM:621495, 1/1)
- RAF1 (Raf-1 proto-oncogene, serine/threonine kinase): Noonan syndrome 5 (OMIM:611553, 1/23)
- RERE (arginine-glutamic acid dipeptide repeats): neurodevelopmental disorder with or without anomalies of the brain, eye, or heart (OMIM:616975, 1/10)
- RIPK4 (receptor interacting serine/threonine kinase 4): Bartsocas-Papas syndrome 1 (OMIM:263650, 4/4)
- RLIM (ring finger protein, LIM domain interacting): intellectual disability, X-linked 61 (OMIM:300978)
- RMP64 (ribonuclease MRP subunit p64): anauxetic dysplasia 3 (OMIM:618853, 1/1)
- RNU5B-1 (RNA, U5B small nuclear 1): neurodevelopmental disorder with seizures and joint laxity (OMIM:621302, 1/4)
- ROR2 (ROR family WNT receptor 2): autosomal recessive Robinow syndrome (OMIM:268310, 2/2)
- RSPO1 (R-spondin 1): palmoplantar keratoderma-XX sex reversal-predisposition to squamous cell carcinoma syndrome (OMIM:610644)
- RTL1 (retrotransposon Gag like 1): Kagami-Ogata syndrome due to paternal uniparental disomy of chromosome 14 (ORPHA:96334, occasional)
- SIAH1 (siah E3 ubiquitin protein ligase 1): Buratti-Harel syndrome (OMIM:619314, 1/5)
- SLC25A24 (solute carrier family 25 member 24): Fontaine progeroid syndrome (OMIM:612289, 8/9)
- SMARCA4 (SWI/SNF related BAF chromatin remodeling complex subunit ATPase 4): Coffin-Siris syndrome (ORPHA:1465, very frequent)
- SMARCAD1 (SNF2 related chromatin remodeling ATPase with DExD box 1): Huriez syndrome (ORPHA:384, very frequent); palmoplantar keratoderma-sclerodactyly syndrome (OMIM:181600)
- SMARCB1 (SWI/SNF related BAF chromatin remodeling complex subunit B1): Coffin-Siris syndrome (ORPHA:1465, very frequent)
- SMARCC2 (SWI/SNF related BAF chromatin remodeling complex subunit C2): Coffin-Siris syndrome (ORPHA:1465, very frequent)
- SMARCD1 (SWI/SNF related BAF chromatin remodeling complex subunit D1): Coffin-Siris syndrome (ORPHA:1465, very frequent)
- SMARCE1 (SWI/SNF related BAF chromatin remodeling complex subunit E1): Coffin-Siris syndrome (ORPHA:1465, very frequent)
- SOX11 (SRY-box transcription factor 11): Coffin-Siris syndrome (ORPHA:1465, very frequent)
- SOX4 (SRY-box transcription factor 4): Coffin-Siris syndrome (ORPHA:1465, very frequent)
- SPEN (spen family transcriptional repressor): Radio-Tartaglia syndrome (OMIM:619312, 3/32)
- STAMBP (STAM binding protein): microcephaly-capillary malformation syndrome (OMIM:614261)
- TMEM222 (transmembrane protein 222): neurodevelopmental disorder with motor and speech delay and behavioral abnormalities (OMIM:619470, 2/17)
- TOMM7 (translocase of outer mitochondrial membrane 7): Garg-Mishra progeroid syndrome (OMIM:620601, 1/1)
- TP63 (tumor protein p63): Rapp-Hodgkin syndrome (OMIM:129400)
- TRRAP (transformation/transcription domain associated protein): developmental delay with or without dysmorphic facies and autism (OMIM:618454)
- TSPAN7 (tetraspanin 7): intellectual developmental disorder, X-linked 58 (OMIM:300210, 1/1)
- TWIST1 (twist family bHLH transcription factor 1): Sweeney-Cox syndrome (OMIM:617746, 1/2)
- UBAP2L (ubiquitin associated protein 2 like): neurodevelopmental disorder with impaired language, behavioral abnormalities, and dysmorphic facies (OMIM:620494, 2/2)
- WDR73 (WD repeat domain 73): Galloway-Mowat syndrome 1 (OMIM:251300)
- WNT10A (Wnt family member 10A): Schopf-Schulz-Passarge syndrome (OMIM:224750)
- ZFX (zinc finger protein X-linked): intellectual developmental disorder, X-linked, syndromic 37 (OMIM:301118, 1/18)

Further genes annotated to more specific terms (83):
- AFF4 (ALF transcription elongation factor 4)
- BAZ1B (bromodomain adjacent to zinc finger domain 1B)
- BMPER (BMP binding endothelial regulator)
- BUD23 (BUD23 rRNA methyltransferase and ribosome maturation factor)
- CCDC22 (CCC complex scaffolding subunit CCDC22)
- CDKN1C (cyclin dependent kinase inhibitor 1C)
- CENPT (centromere protein T)
- CLIP2 (CAP-Gly domain containing linker protein 2)
- COL11A1 (collagen type XI alpha 1 chain)
- COL11A2 (collagen type XI alpha 2 chain)
- CPT2 (carnitine palmitoyltransferase 2)
- DLL4 (delta like canonical Notch ligand 4)
- DNAJC30 (DnaJ heat shock protein family (Hsp40) member C30)
- DOT1L (DOT1 like histone lysine methyltransferase)
- DPH1 (diphthamide biosynthesis 1)
- DPH2 (diphthamide biosynthesis 2)
- DPYSL5 (dihydropyrimidinase like 5)
- DYNC2LI1 (dynein cytoplasmic 2 light intermediate chain 1)
- EBF3 (EBF transcription factor 3)
- EIF4H (eukaryotic translation initiation factor 4H)
- EIF5A (eukaryotic translation initiation factor 5A)
- EOGT (EGF domain specific O-linked N-acetylglucosamine transferase)
- ERI1 (exoribonuclease 1)
- EZH2 (enhancer of zeste 2 polycomb repressive complex 2 subunit)
- FBXO28 (F-box protein 28)
- FGFR1 (fibroblast growth factor receptor 1)
- FKBP6 (FKBP prolyl isomerase family member 6 (inactive))
- FTO (FTO alpha-ketoglutarate dependent dioxygenase)
- GLI1 (GLI family zinc finger 1)
- GTF2I (general transcription factor IIi)
- GTF2IRD1 (GTF2I repeat domain containing 1)
- GTF2IRD2 (GTF2I repeat domain containing 2)
- HMGA2 (high mobility group AT-hook 2)
- HRAS (HRas proto-oncogene, GTPase)
- HYMAI (hydatidiform mole associated and imprinted)
- IGF2 (insulin like growth factor 2)
- INPPL1 (inositol polyphosphate phosphatase like 1)
- KDM1A (lysine demethylase 1A)
- KRT5 (keratin 5)
- LIMK1 (LIM domain kinase 1)
- MBTPS2 (membrane bound transcription factor peptidase, site 2)
- METTL27 (methyltransferase like 27)
- MSX1 (msh homeobox 1)
- NCF1 (neutrophil cytosolic factor 1)
- NOTCH1 (notch receptor 1)
- PIGF (phosphatidylinositol glycan anchor biosynthesis class F)
- PIGN (phosphatidylinositol glycan anchor biosynthesis class N)
- PLAG1 (PLAG1 zinc finger)
- PLAGL1 (PLAG1 like zinc finger 1)
- PLEC (plectin)
- POLR1A (RNA polymerase I subunit A)
- PPP1CB (protein phosphatase 1 catalytic subunit beta)
- PPP2R5D (protein phosphatase 2 regulatory subunit B'delta)
- PRKACA (protein kinase cAMP-activated catalytic subunit alpha)
- PRKACB (protein kinase cAMP-activated catalytic subunit beta)
- PTDSS1 (phosphatidylserine synthase 1)
- RBPJ (recombination signal binding protein for immunoglobulin kappa J region)
- RFC2 (replication factor C subunit 2)
- RPS6KA3 (ribosomal protein S6 kinase A3)
- SCO2 (synthesis of cytochrome C oxidase 2)
- SET (SET nuclear proto-oncogene)
- SHANK3 (SH3 and multiple ankyrin repeat domains 3)
- SHOC2 (SHOC2 leucine rich repeat scaffold protein)
- SHOX (SHOX homeobox)
- SLC35D1 (solute carrier family 35 member D1)
- STX1A (syntaxin 1A)
- SUZ12 (SUZ12 polycomb repressive complex 2 subunit)
- TBC1D24 (TBC1 domain family member 24)
- TBL2 (transducin beta like 2)
- TBX3 (T-box transcription factor 3)
- TBX4 (T-box transcription factor 4)
- TCTN3 (tectonic family member 3)
- TELO2 (telomere maintenance 2)
- TFAP2A (transcription factor AP-2 alpha)
- TMEM270 (transmembrane protein 270)
- TWIST2 (twist family bHLH transcription factor 2)
- VPS35L (VPS35 endosomal protein sorting factor like)
- VPS37D (VPS37D subunit of ESCRT-I)
- WASHC5 (WASH complex subunit 5)
- WLS (Wnt ligand secretion mediator)
- ZIC3 (Zic family zinc finger 3)
- ZMYM2 (zinc finger MYM-type containing 2)
- ZNF462 (zinc finger protein 462)

Identifier: HP:0001792
Synonyms: Hypoplastic nail; Hypoplastic nails; Nail hypoplasia; Small nails
Parent terms: is a Aplasia/Hypoplasia of the nails
Child terms with annotated genes: Hypoplastic toenails (82); Hypoplastic fingernail (52)
